Organism: Homo sapiens
Source: miEAA, miRWalk GO mature

microRNAs (6):
- hsa-miR-150-5p
- hsa-miR-155-5p
- hsa-mir-186
- hsa-miR-186-5p
- hsa-miR-34a-5p
- hsa-miR-505-3p

microRNA set: GO0045919 positive regulation of cytolysis
